smooth muscle cell proliferation
Macaca mulatta, Gene Ontology annotations

The multiplication or reproduction of smooth muscle cells, resulting in the expansion of a cell population.

Identifier: GO:0048659
Synonyms: SMC proliferation
Parent terms: is a muscle cell proliferation
Child terms with annotated genes: vascular associated smooth muscle cell proliferation (1)
Aspect: biological process
Evidence codes: IEA electronic annotation

Genes annotated directly (2):
- CCN3 (cellular communication network factor 3): involved in, IEA
- NAA35 (N-alpha-acetyltransferase 35, NatC auxiliary subunit): involved in, IEA

Further genes annotated to more specific terms (1):
DDIT3
